Organism: Canis lupus familiaris
Source: Gene Ontology annotations
Aspect: biological process
Evidence codes: IEA electronic annotation

Genes annotated directly (1):
- BMP4 (bone morphogenetic protein 4): involved in, IEA

GO term: deltoid tuberosity development
The process whose specific outcome is the progression of the deltoid tuberosity over time, from its formation to the mature structure. The deltoid tuberosity is the region on the shaft of the humerus to which the deltoid muscle attaches. The deltoid tuberosity develops through endochondral ossification in a two-phase process; an initiating tendon-dependent phase, and a muscle-dependent growth phase.
Identifier: GO:0035993
Parent terms: is a animal gross anatomical part developmental process; part of limb development; part of bone development
